ZNF646 (zinc finger protein 646)
Homo sapiens, ChEA3 tissue library, endocrine glands

Content: genes co-expressed with the factor in samples of this tissue

Co-expressed genes (300):
TOP3A ZNF800 SLC25A43 DPY19L2P3 SAMTOR ZNF8-ERVK3-1 FRRS1 GABPB1 AFG2B SOCS5 ERI1 PTAR1 AC004980.7 ZBTB21 CDC34 NOP9 ZNF324 PCNT CHUK ZNF586 ZNF805 CNOT4 ELL CHD8 HBS1L
MASTL PTBP3 RCOR1 SPIRE1 PWWP2A CDKN2AIP MAD2L2 MTSS2 FOXN2 TOR1B ZNF823 AC000078.5 POLR3D SOS2 EEF2 UHRF2 AGFG1 KLHL25 PPM1A GJA1P1 PPP1R12A ZNF398 TNPO1 ZNF282 ZNF628
RAB9BP1 SART3 RHPN2 USP24 SS18L1 MYO9B DBF4 ZBTB10 ANKRD17 SENP1 FRYL RBM27 LEMD3 MED9 SRFBP1 UBE4A RP11-157K17.5 SEC16A ARHGAP32 ZNF146 NOTCH2 HECA TPBG FKBP10 RTTN
CELF1 H2BC18 APC ZNF17 H2BP2 KLHL26 H2AC17 TMEM33 TIFA GNA13 TRIM62 H3C1 TRMT61A ZNF263 GUCD1 EGFL6 C5orf34 KCTD4 ZNF700 H2AC11 H4C8 RP11-288K12.1 PRPF3 TUT7 ETF1P2
CBL KLHL11 MEX3C PPP1R18 LTN1 RHEB ZSCAN20 CES3 RPS6KA3 H4C16 WRAP53 KLHDC10 BAZ1B RAB8B CTD-2006C1.10 CFHR3 RBM15 H3C10 RPS6KC1 HCFC2 TTI1 NUP98 ZNF787 H1-4 SAMD8
BRAF RGS17P1 RPRD1B METTL4 UBA6 NUFIP2 SLC39A14 CDK2 BUD13 H2AC12 NSD3 TXLNA RALGAPA1P1 EXT2 H2AC6 RBM14-RBM4 JAK1 DMRTA1 MDFIC AHR MBNL1 TBC1D22B ZNF543 COX10 H2BC12L
MRPL30 TXNDC16 ZNF668 CSNK1G3 MAPK6P3 RHOQP1 ZNF460 NUP153 BOD1L1 LRFN4 KDM5B STK35 TRPC4 CDPF1 ZNF446 ATP11B H4C11 MMP16 ZNF615 ZBTB11 GNG12 CLIC4 ZBTB6 CEP350 ZC3H12A
TOPBP1 LARP1B ARHGAP5 NAA30 MED1 GPRIN1 SLK H2AC20 MFAP3 CPD RAPGEF1 MAGEA3 HIVEP2 OSBPL8 NRIP1 TRIO DHX34 QRICH1 MTPN ZNF441 C4orf46 KCTD7 RP11-383G6.4 ZNF433 PLEKHA8
PUM1 H2BC5 KPNA6 FHIP2A FBXO32 CCDC18 RP11-156P1.2 SLC19A2 RP11-958N24.1 CCNT1 H2AC16 RP11-272L13.4 MED26 IPO11 CRYZP1 GSPT1 SEC24A ZFP28 NBPF19 CHD1 RLIM ENTPD7 CSTF2T H2BP1 H2BC17
ZFYVE1 B3GNT5 MAP3K4 WDR36 ZBTB34 ZSWIM4 BP-21201H5.1 H3C15 H3C14 TENT5A ZNF473 BRAP FOXK1 HDX SOCS4 MEX3B RBL1 RELL1 ZKSCAN5 ZNF887P TYRO3P YES1 SRPK2 RP4-814D15.1 COL6A2
ZBTB33 PID1 SCYL2 VAT1 ZNF184 PAICSP1 CLTC SOCS6 VPS18 URB2 SMOX SLC10A1 SHOX2 FEM1C DYRK3 H2BC4 RP11-406H23.5 TNC PRDM8 MORC3 FNDC3B DCAF15 LRRC8E H3C2 INTS4P2
CHIC1 TIPARP RNF114 LAMP2 COX6A1P2 SLC9A6 FBXW7 ELL2 SYMPK TMPRSS15 PPP1R3C TRIM37 MAGEC2 CATSPERH TLCD3A ERBIN TAS2R18P IPO7 CNTNAP1 EIF4H RBM12 TRIM9 AK4 ANKRD28 SEMA3C
